Gene class: Acute phase
Species: Homo sapiens
Database: Human Protein Atlas

Genes (15):
- ORM2 (orosomucoid 2)
- SERPINA3 (serpin family A member 3)
- REG3A (regenerating family member 3 alpha)
- CD163 (CD163 molecule)
- SAA1 (serum amyloid A1)
- REG3G (regenerating family member 3 gamma)
- FN1 (fibronectin 1)
- SAA2 (serum amyloid A2)
- ORM1 (orosomucoid 1)
- HP (haptoglobin)
- IL6 (interleukin 6)
- SAA4 (serum amyloid A4, constitutive)
- ITIH4 (inter-alpha-trypsin inhibitor heavy chain 4)
- CRP (C-reactive protein)
- SERPINF2 (serpin family F member 2)
